ZNF793 (zinc finger protein 793)
Homo sapiens, ChEA3 tissue library, innate immunity

Content: genes co-expressed with the factor in samples of this tissue

Co-expressed genes (300):
FAM227A ZBTB8A ZNF891 ATP10B MCF2L2 MANSC1 GTF2IRD2 TTPAL SPIRE2 ZBTB8B TRMT9B RNFT2 KCNJ6 ZNF829 ZNF8 CACNA1A RP11-111M22.2 DNAL1 SPINK9 CCDC180 CHST6 CCDC90B TYRO3 EML6 MORN3
ZNF667 RPS6KA5 GABPB2 ZNF483 TLCD2 CDKL5 FAM221A EFHC1 RILPL1 DDX25 GCNT3 FGF13 WDR31 ZNF37BP CFAP54 ZNF471 DISP2 NOS1 RIC3 GPLD1 CYP1A2 PLPP2 ZNF568 ZNF70 PGM5P2
RAD52 RIMS2 YIPF4 CATSPERG ZDHHC15 CNKSR3 C2orf81 ATP1A4 RP11-307A17.2 PCDHB1 ZNF347 RASEF ZNF716 FAM228B ZC3H8 RPGRIP1L ZNF397 ZNF665 ORC4 RUFY2 GPALPP1 SCRG1 ASB3 ODF2L LCLAT1
PKD1L2 SVOP ZNF320 CCNB3P1 RP11-313J2.1 INPP5F ZSCAN30 CA5A HSD17B2 LRRC74B ZNF383 ZNF850 PCDHA4 GABBR2 KPNA5 GRM2 ZYG11A TSPAN10 MBD5 ZNF527 ZNF540 SAG PLEKHH2 TCF23 C15orf40
SLC35A3 ADAMTSL3 TBC1D8B PAAF1 ZNF26 TRIM73 ZNF426 TRIM72 RP5-994D16.11 CYB5R5 TMEM45A CYP2C9 KIR3DX1 PTPN14 SYT14 PLA2R1 SLC35E3 MRPS17P1 CPT1C TFDP2 ADGRD2 INTU NEK5 CYP3A5 DNASE1
PPP1R13L MIPOL1 TMTC3 CSTPP1 CCDC30 LINC02210 TACC2 CRX C8orf34 SCAI ZNF493 TMEM67 CSPG4P12 GSDMB RBM22P2 TFAP4 TMEM68 SPP2 FSIP2 RBFOX3 NOPCHAP1 WFDC1 AC008914.1 TOGARAM2 SACK1F
CTD-2554C21.2 KLRD1 CTD-2521M24.4 DPPA4 LRRC74BNL EFCAB11 TSHZ2 LLNLF-187D8.1 FBXL18 ZNF785 RAD54L2 ZBTB25 ASTN2 PRDM16 CRPPA PTPN3 MGAT4C ELAPOR1 EFNA5 MMS22L CFAP221 GNAI3 SLC25A16 BMPR1B RPAP2
ZNF556 PROM2 RP11-583F2.1 OPHN1 PDE4C RP11-386I23.1 ZNF605 SHROOM4 NME7 GRM6 ZNF587 TTC19 GDPGP1 MYLK3 HERC2P8 PRDM5 C6orf132 AC073065.3 RAPGEF4 LYPD5 CA14 PDE11A RHD METTL2A IFT22
SENP7 KIF6 OPRD1 CFAP92 C17orf75 RSPH10B C2CD3 DGKB INMT NPFFR1 SULT1B1 ONECUT3 ZNF462 TMEM212 RP11-154D6.2 IRAK1BP1 MAB21L3 TPH1 WTIP LRRTM4 CHST12 SLC71A3P ICA1L C1QTNF6 FRK
CNKSR2 C3orf70 LIPH PTCHD1 CYP4F8 GALR1 TNRC6B CCDC122 SPATA6L HERC2P5 PHACTR3 SLC3A1 B3GALT5 SRRM4 PGBD4 RIC8B AC008132.13 KCNG4 SLC9A4 HNRNPA1P54 GJD2 RYR3 XPNPEP3 RP11-451G4.2 ACVR2B
NANOG ETFBKMT USHBP1 RP11-44D5.1 IGSF9 AFG2A LCTL SYT12 EFCAB5 CLDN4 C4orf36 ZNF442 TMEM182 FGF12 MOGAT3 RNF215 METTL8 GSTO2 DMAC2L TTLL5 AARD CFAP97D1 KCNV1 ACSBG1 SMAD2
FBXL2 GEMIN6 CYP46A1 GHR MTRFR POTEC LRRC2 PLCE1 ZNF280B ABCC9 POU2AF1 KCNA7 CFAP74 SRGAP1 AL023875.1 WDPCP ZNF419 REXO1L1P LRCH3 SLC29A4 PRSS27 MYH7B SEZ6 NAV3 MARVELD2
